Organism: Mus musculus
Source: miEAA, miRTarBase mature

microRNAs (6):
mmu-miR-3064-5p, mmu-miR-1896, mmu-miR-129-2-3p, mmu-miR-3071-5p, mmu-miR-129-1-3p, mmu-miR-3085-3p

microRNA set: Alox12
